# NCI-H1666

Organism: Homo sapiens
Source: Enrichr library DepMap WG CRISPR Screens Broad CellLines 2019
Set type: genes whose CRISPR knockout reduces the fitness of a cancer cell line
Resource: https://depmap.org/

Genes (319):
ZDHHC7 FMO1 GOLGA8N GOLGA6L6 MED31 SLC4A7 SUZ12 REXO2 CEP135 RNF115 DPPA5 RBM5 NOCT CYP4F11 GRHL2 MED24 SPG21 DNAJB6 MZF1 CEP68 CDK12 TIPARP NR3C1 ADSS2 TAF3
TFAP4 CRTC2 IGF2BP2 SET RBM4 WDR48 ADAP2 CHP1 ANKRD17 CTBP2 FABP5 SOS1 TYMS RBM23 FOXL2 ZNF24 SLC4A5 RPL35A FIS1 ZNF469 MYB PRR22 ELOF1 SNAP29 ACD
COG7 ARHGEF7 YWHAZ PA2G4 NEK6 UCN SETD1B TWF1 CDH1 DNMT1 PFAS NDUFB7 PTAR1 FDFT1 LCE1E TMEM240 MGA PPME1 ACOT12 TTC14 RAB10 MEMO1 ABT1 USP19 RHPN1
ESRRA DMRTA2 CENPP PDS5A BORCS8 PSAT1 RPUSD3 UMPS MED15 DGCR8 MED25 OGFOD1 ROCK1 RAD1 ZBTB12 PSME3 CCDC12 RBM34 KMT5A APC KEAP1 TREML2 TRMT61B PRP4K DDA1
CHTOP PPP6R3 ZNF511 TP63 PIGH INTS12 C19orf67 USH1G ASH2L H2BC10 EED AIP SLC39A10 ZC3H10 TMEM167A NAA40 BPNT1 TSSK3 RRAGC OR8A1 SPNS1 TSC22D2 ABCG1 UCHL5 LAMTOR1
FBXL12 CPAP DHFR2 MEN1 FLII H2BC3 NDUFB9 NSUN4 GPHRA TFPT GNPNAT1 H3-5 NUP50 RBIS PIK3CA KLF7 MAP2K7 PRODH CDCA3 CHKA TSC2 LIN52 STX4 ABHD17A CEP152
PPP2R2A STXBP3 RNF25 TOX4 VKORC1L1 ANKS6 EFR3A KNTC1 FPGS TAF13 CBLN1 GOLGA6L10 SLBP ATP1B3 MINDY2 SP2 YTHDF2 PAICS RALGPS1 RND1 TLCD1 RPUSD4 SSB ZFP36L2 INO80B
PIP5K1A DROSHA UPF3A OR2T35 CCDC144NL YAF2 FOS DNAJC19 NEMF UTP6 NPIPA5 MAEA FECH KLF5 TMEM97 XPOT CAD PTDSS1 DNAJB1 SYNCRIP CLK2 SMARCA4 KRTAP19-3 EXOC2 PTGES3
BRD2 CS DPPA2 JHY BET1 DCAF4 MRPL51 IGF1R RAD54L XRCC1 POM121 NCOA5 AHCYL1 EAPP YPEL1 ITGA4 C1orf74 DPPA3 JUND MOK SERF2 FDX1 PTMA RPS10 FANCL
CD2BP2 ZFR SENP2 FOSL2 MTRNR2L1 OST4 SGPP1 ATIC OSBP KMT2D HMBS ZNF133 KAT7 AMY2A DPY30 NUP37 EPC1 MDM2 EGFR MPHOSPH6 DDX19B RPL22L1 EAF1 AP1G2 KLHL12
PGPEP1 VPS72 COG6 PXN GART RFFL MTHFD1 HDAC4 GPAT2 IGSF3 PROCA1 RRAGA FANCI UBE2Q1 VCPIP1 CTDSP1 RPIA SGCE CHLSN SLC38A2 MIMS1 ITGA3 CDC25B SMG8 BTAF1
STAMBP C11orf68 ZNF696 EP300 UBE4B IRS2 H3-3B KCNA10 UAP1 BRD1 TRAF2 BRAT1 COQ5 JUNB WBP1L PEF1 RANBP3 ERCC4 PAK2 UVRAG DAZAP1 KRT18 MCRS1 NAA30 RHEB
TSSK4 BOLA2 RREB1 FAF1 FAM219A RPL13A PSMF1 HAPLN2 RNASEH2A MRPS28 ZC3H13 NSRP1 SETD5 ATP5MG SLC2A1 MICOS13 PABIR1 NAGLU FADD
